ZNF263 (zinc finger protein 263)
Homo sapiens, ChEA3 tissue library, circulatory

Content: genes co-expressed with the factor in samples of this tissue

Co-expressed genes (300):
EEF1D, EIF3G, AXIN1, MRGBP, WDR46, CCNQ, ZSCAN21, THAP4, EIF3B, PTGES2, RNF220, PRPF6, UQCRC1, BRMS1, SNAP47, HDAC3, UBAC1, MAF1, COQ9, ERI3, UCK1, EIF3D, NDUFV1, RNF25, DEF8,
SARS1, MIIP, E4F1, GPATCH3, ATG101, UBL4A, PEX10, EXOC3, MRPS34, CLPTM1L, FTSJ3, KATNB1, ABCF2, SLC39A1, CYC1, SDHAF1, SLC4A2, ACTR5, CHMP1A, NT5C3B, ERGIC3, PCGF1, SLC66A2, ASB13, AAMP,
FPGS, ARF5, SPATA2L, RP11-343C2.11, DRG2, NLE1, DDX41, PRMT1, SPR, PSMD4, RUVBL2, TCF25, ALKBH2, C1orf216, ZMYND19, RTF2, DHX16, IDH3B, PUF60, HRAS, GCAT, CDC34, GRK6, R3HCC1, C8orf82,
ENTR1, CEP131, MRM3, TSR3, PES1, TBCB, ATAD3A, KARS1, TRIM39, CTDP1, PEX5, DDX19B, GPX4, FASTKD4, MYG1, HDHD5, CENPB, RCC1L, RPS10, MRPL28, DDX54, TMED1, B4GALT2, KTI12, CCDC22,
PRKRIP1, RASSF7, SLC52A2, RPS6KA4, PDF, ENDOG, PHB1, DDX23, POLR2H, NELFB, ZNF511, MCAT, PHB2, KAT5, DRC4, FBXW5, MACROD1, GLTPD2, GPKOW, DDX28, WRAP73, ABCF3, ADRM1, USP5, DDX49,
DVL1, TRAF4, LRFN4, RPS5, PUSL1, NMRAL1, STK32C, DPH2, LRRC14, BOP1, CPSF4, KBTBD4, PPP1R16A, AURKAIP1, ENKD1, CC2D1B, CNIH2, DUS3L, DGCR6L, AC012358.4, PPFIA3, MRPL49, EOLA2, NR2F6, DRG1,
SMPD2, TRIP10, SURF1, TMEM222, TAF6L, MUL1, WDR45B, CCHCR1, TARBP2, PPAN, EIF3C, SMYD5, GPS1, AHCY, ALG1, SCYL1, DUS2, RPUSD1, POLRMT, ALAS1, FLYWCH2, TUBGCP2, DNTTIP1, NUDT2, NOC2L,
ESRRA, S100A6, MRPL11, VPS16, ZNF256, ATAD3B, NDUFB11, SSNA1, TSEN34, PXMP2, CCT3, RBM19, GRHPR, DNAJB12, FBXO17, CCDC74A, ACTG1, GSS, POMGNT2, SLC66A1, RRP9, IFT52, CHST10, RRP36, MAD2L2,
ENO1, RITA1, TEX264, RALY, FBXO4, NUBP2, POLR2C, NME2, TUFM, RBFA, ISOC2, TRIM28, BCL7C, CNTROB, ARMC5, NOL12, CD2BP2, LAS1L, FAHD2B, ALYREF, TNIP2, AIMP2, LRWD1, WDR54, SAC3D1,
IMP3, GPRIN1, PMPCA, ZNF77, NPRL2, ZKSCAN5, SMARCD2, SLC61A1, ESS2, EIF3I, CXXC1, NCAPH2, MED8, EIF6, ECE2, STK11, PHF13, MAP2K2, RPL19, ZNF446, ZNF787, GFER, MCRS1, PEX16, NELFE,
HACL1, TRAP1, MRPL37, ZNF408, C1QBP, ADISSP, AAR2, MRPL38, DRC10, ZBTB48, SLC25A1, TOP1MT, C8orf58, TPD52L2, C1orf159, THOP1, RAC3, TNK1, SYNGR3, ATG4B, ZGPAT, RBM10, TMCO4, S100A13, NSMF,
ADCK2, FAHD2CP, TRADD, PIH1D1, CLIP2, ST3GAL3, PPP1CA, CDK5, PSMD8, WASH3P, TRIT1, RRP1, ECI1, DDX56, ZNF593, THAP11, DOHH, FAM174C, FAM156B, DNPEP, UBTF, PLEKHM2, TRIM11, PSMC3, MRPS18B
